Disease: Eversion of lower lip
Species: Homo sapiens
Database: DisGeNET, all sources
UMLS: C1853246
Class: Finding

Score 0.1 to 0.3 (105):
- ALOX12B (arachidonate 12-lipoxygenase, 12R type)
- ATRX (ATRX chromatin remodeler)
- BDNF (brain derived neurotrophic factor)
- BMP2 (bone morphogenetic protein 2)
- CHN1 (chimerin 1)
- CLIC2 (CLIC family member 2)
- CTNNB1 (catenin beta 1)
- EDA (ectodysplasin A)
- EDNRA (endothelin receptor type A)
- EEF1A2 (eukaryotic translation elongation factor 1 alpha 2)
- ELN (elastin)
- ERCC1 (ERCC excision repair 1, endonuclease non-catalytic subunit)
- ERCC2 (ERCC excision repair 2, TFIIH core complex helicase subunit)
- ERCC5 (ERCC excision repair 5, endonuclease)
- ERCC6 (ERCC excision repair 6, chromatin remodeling factor)
- FGD1 (FYVE, RhoGEF and PH domain containing 1)
- FHL1 (four and a half LIM domains 1)
- FOXG1 (forkhead box G1)
- FOXC1 (forkhead box C1)
- GBA1 (glucosylceramidase beta 1)
- GTF2I (general transcription factor IIi)
- HRAS (HRas proto-oncogene, GTPase)
- HSPG2 (heparan sulfate proteoglycan 2)
- IDUA (alpha-L-iduronidase)
- IGF1R (insulin like growth factor 1 receptor)
- LIMK1 (LIM domain kinase 1)
- MECP2 (methyl-CpG binding protein 2)
- MGAT2 (alpha-1,6-mannosyl-glycoprotein 2-beta-N-acetylglucosaminyltransferase)
- MSX1 (msh homeobox 1)
- MYCN (MYCN proto-oncogene, bHLH transcription factor)
- NFIX (nuclear factor I X)
- NRAS (NRAS proto-oncogene, GTPase)
- OCRL (OCRL inositol polyphosphate-5-phosphatase)
- PAX6 (paired box 6)
- PITX2 (paired like homeodomain 2)
- REV3L (REV3 like, DNA directed polymerase zeta catalytic subunit)
- RFC2 (replication factor C subunit 2)
- RPS6KA3 (ribosomal protein S6 kinase A3)
- SMARCA2 (SWI/SNF related BAF chromatin remodeling complex subunit ATPase 2)
- SMS (spermine synthase)
- SOX11 (SRY-box transcription factor 11)
- SULT2B1 (sulfotransferase family 2B member 1)
- TFAP2A (transcription factor AP-2 alpha)
- TFAP2B (transcription factor AP-2 beta)
- TGM1 (transglutaminase 1)
- CLIP2 (CAP-Gly domain containing linker protein 2)
- WT1 (WT1 transcription factor)
- BAZ1B (bromodomain adjacent to zinc finger domain 1B)
- ADAMTS2 (ADAM metallopeptidase with thrombospondin type 1 motif 2)
- GTF2IRD1 (GTF2I repeat domain containing 1)
- CUL7 (cullin 7)
- MAFB (MAF bZIP transcription factor B)
- ABCC9 (ATP binding cassette subfamily C member 9)
- EDAR (ectodysplasin A receptor)
- MAN1B1 (mannosidase alpha class 1B member 1)
- DHX30 (DExH-box helicase 30)
- RAB3GAP1 (RAB3 GTPase activating protein catalytic subunit 1)
- PLXND1 (plexin D1)
- OBSL1 (obscurin like cytoskeletal adaptor 1)
- SPECC1L (sperm antigen with calponin homology and coiled-coil domains 1 like)
- MED13L (mediator complex subunit 13L)
- RAB3GAP2 (RAB3 GTPase activating non-catalytic protein subunit 2)
- KIFBP (kinesin family binding protein)
- ABCA12 (ATP binding cassette subfamily A member 12)
- PHGDH (phosphoglycerate dehydrogenase)
- FBXL4 (F-box and leucine rich repeat protein 4)
- TBL2 (transducin beta like 2)
- SLC25A24 (solute carrier family 25 member 24)
- PSAT1 (phosphoserine aminotransferase 1)
- IFT52 (intraflagellar transport 52)
- ABHD5 (abhydrolase domain containing 5, lysophosphatidic acid acyltransferase)
- BCL11A (BCL11 transcription factor A)
- PUS7 (pseudouridine synthase 7)
- QRICH1 (glutamine rich 1)
- POMGNT1 (protein O-linked mannose N-acetylglucosaminyltransferase 1 (beta 1,2-))
- FRMD4A (FERM domain containing 4A)
- IFT122 (intraflagellar transport 122)
- MBD5 (methyl-CpG binding domain protein 5)
- SMG9 (SMG9 nonsense mediated mRNA decay factor)
- MCOLN1 (mucolipin TRP cation channel 1)
- TBC1D24 (TBC1 domain family member 24)
- WDR35 (WD repeat domain 35)
- ZSWIM6 (zinc finger SWIM-type containing 6)
- WDR19 (WD repeat domain 19)
- ALOXE3 (arachidonate epidermal lipoxygenase 3)
- EDA2R (ectodysplasin A2 receptor)
- TBL1XR1 (TBL1X/Y related 1)
- EHMT1 (euchromatic histone lysine methyltransferase 1)
- FBXO11 (F-box protein 11)
- ASXL3 (ASXL transcriptional regulator 3)
- MED25 (mediator complex subunit 25)
- CCDC8 (coiled-coil domain containing 8 subunit of 3M complex)
- ANTXR1 (ANTXR cell adhesion molecule 1)
- COL25A1 (collagen type XXV alpha 1 chain)
- MYO18B (myosin XVIIIB)
- SCARF2 (scavenger receptor class F member 2)
- IFT43 (intraflagellar transport 43)
- SDR9C7 (short chain dehydrogenase/reductase family 9C member 7)
- CYP4F22 (cytochrome P450 family 4 subfamily F member 22)
- EDARADD (EDAR associated via death domain)
- HGSNAT (heparan-alpha-glucosaminide N-acetyltransferase)
- CHAMP1 (chromosome alignment maintaining phosphoprotein 1)
- KANSL1 (KAT8 regulatory NSL complex subunit 1)
- NIPAL4 (NIPA like domain containing 4)
- LIPN (lipase family member N)
